GO term: negative regulation of NK T cell proliferation
Species: Canis lupus familiaris
Database: Gene Ontology annotations
Description: Any process that stops, prevents, or reduces the frequency, rate or extent of natural killer T cell proliferation.
Identifier: GO:0051141
Synonyms: down regulation of NK T cell proliferation; down-regulation of NK T cell proliferation; downregulation of NK T cell proliferation; negative regulation of natural killer T cell proliferation; negative regulation of natural T cell proliferation; negative regulation of NK T lymphocyte proliferation
Parent terms: is a negative regulation of alpha-beta T cell proliferation; is a negative regulation of NK T cell activation; is a regulation of NK T cell proliferation
Regulates: negatively regulates NK T cell proliferation
Aspect: biological process
Evidence codes: IEA electronic annotation

Genes annotated directly (1):
- ZBTB7B (zinc finger and BTB domain containing 7B): involved in, IEA
